extrinsic component of postsynaptic endosome membrane
Homo sapiens, SynGO

GO term: GO:0098999

Annotated genes (1):
- SNX1 (sorting nexin 1): PMID 24261326 (intacttissue, em, antibody)
